Organism: Homo sapiens
Source: miEAA, miRWalk GO mature

microRNAs (39):
hsa-miR-192-5p, hsa-miR-101-3p, hsa-miR-96-5p, hsa-miR-23b-3p, hsa-miR-1296-5p, hsa-miR-196a-5p, hsa-miR-26b-5p, hsa-let-7b-5p, hsa-miR-148a-3p, hsa-miR-27a-3p, hsa-miR-484, hsa-miR-181a-5p, hsa-miR-148b-3p, hsa-let-7d-5p, hsa-miR-423-3p, hsa-miR-16-5p, hsa-miR-98-5p, hsa-miR-103a-3p, hsa-miR-320a-3p, hsa-miR-340-5p, hsa-miR-182-5p, hsa-miR-1226-3p, hsa-miR-221-3p, hsa-miR-215-5p, hsa-miR-615-3p,
hsa-let-7a-5p, hsa-miR-24-3p, hsa-miR-1301-3p, hsa-miR-9-5p, hsa-miR-186-5p, hsa-miR-128-3p, hsa-miR-1-3p, hsa-miR-30c-5p, hsa-miR-124-3p, hsa-miR-222-3p, hsa-miR-130b-3p, hsa-miR-106b-5p, hsa-miR-19b-3p, hsa-miR-421

microRNA set: GO0005521 lamin binding
